# phosphatidylinositol-3,4-bisphosphate 3-phosphatase activity (GO:0051800)

Organism: Homo sapiens
Source: miEAA, GO Annotations indirect mature

microRNAs (124):
hsa-miR-106b-3p hsa-miR-29a-5p hsa-miR-181a-5p hsa-miR-205-5p hsa-miR-376a-5p hsa-miR-548h-3p hsa-miR-25-3p hsa-miR-21-5p hsa-miR-5787 hsa-miR-6826-5p hsa-miR-106b-5p hsa-miR-181c-5p hsa-miR-19b-3p hsa-miR-10a-5p hsa-miR-23b-3p hsa-miR-744-3p hsa-miR-4505 hsa-miR-3658 hsa-miR-889-5p hsa-miR-3671 hsa-miR-29b-3p hsa-miR-148b-3p hsa-miR-200c-3p hsa-miR-93-5p hsa-miR-10b-5p
hsa-miR-128-3p hsa-miR-302a-3p hsa-miR-22-3p hsa-miR-193a-3p hsa-miR-200c-5p hsa-miR-320a-3p hsa-miR-153-3p hsa-miR-17-3p hsa-miR-4653-3p hsa-miR-7853-5p hsa-miR-4272 hsa-miR-8485 hsa-miR-492 hsa-miR-603 hsa-miR-26a-1-3p hsa-miR-519d-3p hsa-miR-524-5p hsa-miR-182-5p hsa-miR-548ac hsa-miR-494-5p hsa-miR-6074 hsa-miR-20a-3p hsa-miR-1250-3p hsa-miR-301a-3p hsa-miR-425-5p
hsa-miR-519a-3p hsa-miR-107 hsa-miR-152-3p hsa-miR-29c-3p hsa-miR-543 hsa-miR-130a-3p hsa-miR-3144-3p hsa-miR-301a-5p hsa-miR-193b-3p hsa-miR-3201 hsa-miR-217-5p hsa-miR-370-5p hsa-miR-222-3p hsa-miR-638 hsa-miR-548d-3p hsa-miR-142-5p hsa-miR-21-3p hsa-miR-200a-5p hsa-miR-20b-5p hsa-miR-26a-5p hsa-miR-216b-3p hsa-miR-377-3p hsa-miR-221-3p hsa-miR-494-3p hsa-miR-4791
hsa-miR-301b-3p hsa-miR-144-3p hsa-miR-106a-3p hsa-miR-518c-3p hsa-miR-1287-5p hsa-miR-382-5p hsa-miR-103a-3p hsa-miR-216a-5p hsa-miR-429 hsa-miR-20a-5p hsa-miR-548av-3p hsa-miR-652-5p hsa-miR-190b-5p hsa-miR-130b-3p hsa-miR-23a-3p hsa-miR-155-5p hsa-miR-4430 hsa-miR-718 hsa-miR-214-3p hsa-miR-92a-1-5p hsa-miR-92b-3p hsa-miR-155-3p hsa-miR-3652 hsa-miR-548z hsa-miR-181b-5p
hsa-miR-19a-3p hsa-miR-141-3p hsa-miR-200a-3p hsa-miR-18a-5p hsa-miR-130a-5p hsa-miR-17-5p hsa-miR-106a-5p hsa-miR-105-5p hsa-miR-519c-3p hsa-miR-92a-3p hsa-miR-29a-3p hsa-miR-26a-2-3p hsa-miR-32-5p hsa-miR-486-5p hsa-miR-26b-5p hsa-miR-34a-3p hsa-miR-6512-5p hsa-miR-520d-5p hsa-miR-548bb-3p hsa-miR-4328 hsa-miR-548as-3p hsa-miR-6842-3p hsa-miR-7856-5p hsa-miR-607
